Disease: Destructive thyroiditis
Species: Homo sapiens
Database: DisGeNET, all sources
UMLS: C2747905
Class: Disease or Syndrome

Score below 0.1, mostly text-mined (7):
- EMD (emerin)
- GCY (growth control, Y chromosome influenced)
- PDCD1 (programmed cell death 1)
- CCL2 (C-C motif chemokine ligand 2)
- TG (thyroglobulin)
- TSHR (thyroid stimulating hormone receptor)
- SLC5A8 (solute carrier family 5 member 8)
